Compounds and their targets, Probes & Drugs
Organism: Homo sapiens

CAMPTOTHECIN: TOP1 (cellular pActivity 5.82)
TCPP: TOP1 (cellular pActivity 5.98)
PD182220: TOP1 (cellular pActivity 6.1)
RS-9-Aminocamptothecin: TOP1 (cellular pActivity 6.22)
Top1 inhibitor 1: TOP1 (cellular pActivity 6.55)
Cositecan: TOP1 (inhibitor)
Sodium Stibogluconate: TOP1 (inhibitor)
(S)-DRF-1042: TOP1 (inhibitor)
LURTOTECAN: TOP1 (inhibitor)
Namitecan: TOP1 (inhibitor)
DRF-1042: TOP1 (inhibitor)
Locnartecan: TOP1 (inhibitor)
BECATECARIN: TOP1 (inhibitor, modulator; drug target)
EDOTECARIN: TOP1 (inhibitor; biochemical pActivity 7.29; cellular pActivity 8.82; drug target)
Silatecan: TOP1 (inhibitor; drug target)
EXATECAN: TOP1 (inhibitor; drug target)
BELOTECAN: TOP1 (inhibitor; drug target)
GIMATECAN: TOP1 (inhibitor; drug target)
DIFLOMOTECAN: TOP1 (inhibitor; drug target)
CAMPTOTHECIN-20-O-PROPIONATE: TOP1 (inhibitor; drug target)
Lipotecan: TOP1 (inhibitor; drug target)
Karenitecin: TOP1 (inhibitor; drug target)
IRINOTECAN SUCROSOFATE: TOP1 (inhibitor; drug target)
INTOPLICINE: TOP1 (modulator)
TAFLUPOSIDE: TOP1 (modulator); TOP2A (modulator); TOP2B (modulator)
AFELETECAN: TOP1 (stabiliser; drug target)
ETOPOSIDE: TOP2A (biochemical pActivity 4.23)
UK 1: TOP2A (biochemical pActivity 4.4)
MERBARONE: TOP2A (biochemical pActivity 4.45); SLC22A12 (biochemical pActivity 5.27; cellular pActivity 5.27); HDAC6 (biochemical pActivity 5.93)
PD196820: TOP2A (biochemical pActivity 4.57)
Ungeremine: TOP2A (biochemical pActivity 4.59); TOP1 (biochemical pActivity 5.21); ACHE (biochemical pActivity 5.42)
Luotonin F: TOP2A (biochemical pActivity 4.6); TOP2B (biochemical pActivity 4.6)
MANSONONE E: TOP2A (biochemical pActivity 4.73)
DEMETHYLZEYLASTERONE: TOP2A (biochemical pActivity 4.75)
Olean-12-en-3beta,15alpha-diol: TOP2A (biochemical pActivity 4.76)
ICRF-193: TOP2A (biochemical pActivity 4.86); TOP2B (biochemical pActivity 4.86)
PD133486: TOP2A (biochemical pActivity 5.14)
PIROXANTRONE: TOP2A (biochemical pActivity 5.34)
BNS-22: TOP2A (biochemical pActivity 5.55)
ARN-21934: TOP2A (biochemical pActivity 5.7); PTGS1 (biochemical pActivity 5.4)
